Organism: Drosophila melanogaster
Source: Gene Ontology annotations
Aspect: biological process
Evidence codes: IMP mutant phenotype

Genes annotated directly (9):
- alien (alien): involved in, IMP PMID:25459658
- Cka (Connector of kinase to AP-1): involved in, IMP PMID:31164352
- CSN1b (COP9 signalosome subunit 1b): involved in, IMP PMID:25459658
- CSN3 (COP9 signalosome subunit 3): involved in, IMP PMID:25459658
- CSN4 (COP9 signalosome subunit 4): involved in, IMP PMID:25459658
- CSN5 (COP9 signalosome subunit 5): involved in, IMP PMID:25459658
- CSN6 (COP9 signalosome subunit 6): involved in, IMP PMID:25459658
- CSN7 (COP9 signalosome subunit 7): involved in, IMP PMID:25459658
- Cul2 (Cullin 2): involved in, IMP PMID:25459658

GO term: male germ-line cyst encapsulation
Formation of a single follicular epithelium around the germ-line derived cells of a cyst formed in the male gonad.
Identifier: GO:0048140
Parent terms: is a germ-line cyst encapsulation; part of spermatogenesis
